# amino acid activation for nonribosomal peptide biosynthetic process

Organism: Schizosaccharomyces pombe
Source: Gene Ontology annotations
Aspect: biological process
Evidence codes: IBA biological aspect of ancestor

Activation of an amino acid for incorporation into a peptide by a nonribosomal process.

Genes annotated directly (1):
- sib1 (ferrichrome synthetase Sib1): involved in, IBA

Identifier: GO:0043041
Parent terms: is a amino acid activation; part of nonribosomal peptide biosynthetic process
